ZNF284 (zinc finger protein 284)
Homo sapiens, ChEA3 tissue library, retina

Content: genes co-expressed with the factor in samples of this tissue

Co-expressed genes (300):
ZNF347, RP3-449O17.1, ZNF813, ZNF621, ZNF527, AGO2, ZNF850, GSDMB, FAR2P4, METTL8, ZNF430, GK5, PAXIP1, ZNF70, C2orf92, SYT15, TAF8, PEX26, EEF1AKMT3, INPP5B, ZBTB8A, NBPF1, EP400P1, ZNF8, DUSP18,
ZNF674, ZNF585A, ZNF766, ZNF225, ZBTB25, TCEANC2, ZNF101, PTGES3L, CSPG4P12, ADAT2, SPRYD4, AC024560.3, RP3-454G6.2, ZNF221, AP006285.1, AP006285.2, MTND2P40, MCM9, LINC02210, ZNF490, RPP14, FAM227A, RBM28, ZNF28, SLC35D4,
C5orf22, ZNF321P, KLF8, ZNF431, ZNF426, ZNF814, ZNF224, SH2D3A, ZNF442, ZBTB8B, CTD-2542C24.2, SLFN13, ZNF286B, POLR2J2, CCL28, QTRT2, CECR7, PCDHB1, EYA3, ZNF969P, ZNF66, TRIM73, DUSP19, AP000347.2, ZNF546,
RP11-762H8.2, ZNF562, LHFPL5, KLRK1, MYCBPAP, KCTD19, CDKL1, NEU3, RPL23AP82, LCN15, ACSBG1, HLA-DPB2, TPM3P9, MCPH1, ATP6AP1L, GTF2IP20, TECRL, USP41P, KLK2, IZUMO1, CARINH, ZNF234, SFXN2, AC156455.2, HSP90AB7P,
PRR27, HMGN1P10, B4GALNT2, ZNF826P, FER1L5, C3orf62, SRGAP2C, NSUN4, USP8, ZNF445, ASB4, RAD51D, SHISAL2A, FAM153CP, ZNF383, ZNF891, TMEM213, ZNF765, ZNF829, XRCC2, ZNF26, TNFRSF13C, RHEX, CRLF3, CATSPERB,
MPIG6B, LAX1, RP11-823P9.3, TMEM105, RP11-286N22.8, PLA2G4D, IKZF3, TMC7, GTSF1, STAG3L3, CTSE, C15orf40, DBT, RP11-15J10.8, ZC3H12D, CASP16P, PROSER3, SRD5A1, CTD-2206N4.4, MOGAT3, IL21R, FUT2, CCDC162P, FAM221A, ZNF114,
TMEM236, CNTNAP3B, PDE10A, RP11-848G14.5, ABHD18, GPR82, AGXT, HINFP, OPRM1, TMEM78, NBPF9, RP11-2I17.1, SNX18P3, ESR2, RP11-1023L17.2, IL12RB1, STPG4, EFCAB11, CYP4F35P, CCR4, AC005281.1, TEX10, F2RL3, PRDM14, KIAA2012,
TAMM41, BCL2L15, ZNF19, CTRC, NIBAN3, ARL10, DZANK1, SLC1A6, PGBD2, RP11-368M16.3, TFPI, LRCH3, ASPA, STRC, C5AR2, ZNF37BP, BMS1P12, PDP2, MRPS17P1, ZNF169, TTL, ZNF611, RP11-58E21.1, FUT1, NXNL2,
ITK, IGFL2, CFLAR, DELEC1, RP11-98J23.1, BX004987.1, FFAR2, SCML4, DNTTIP2, ALG13, CTD-2369P2.10, RP11-466F5.6, CDH26, CTD-3088G3.8, HMGN2P46, ASCC1, DNASE1L3, FAAP24, FBXW12, ZNF493, FFAR4, RFX2, CATIP, POLR1HASP, APOL6,
UGT8, SLC35A3, CHIA, CEACAM22P, CD300LD, CYP4F3, SPDYE10, HAP1, MPV17L, MITD1, RP11-104C4.6, NOS1, PPP5D1P, ARL11, GDPGP1, SPATA33, HMGB1P8, TMC2, CRYBB2P1, SLC35E3, SERPINA10, RNF125, LY6G6E, UGT1A1, CYP4F30P,
NEK5, MX2, OAZ3, ANKEF1, ZNF788P, RP11-382D8.5, CCDC38, AL353898.1, RPL31P60, AGO3, SLC14A2, LRRC74B, TPH2, OR1C1, IQCF1, MRPS5, MEFV, HTR3B, TEX35, SCIMP, AICDA, OTOA, ELAPOR1, CLPS, NUTM1,
MUC5B, TARM1, ZNF506, ZNF665, ZNF585B, KRT26, RP11-460G11.2, DUXAP9, RP5-1000K24.2, NMNAT1, RP11-163O19.10, ZDHHC15, AGBL1, MTCO3P17, OR1E2, CD226, SYCP1, FIRRM, TMPRSS13, SUCLG2P4, CAPS, TDRD1, CD22, LL22NC03-80A10.11, PRSS16
